negative regulation of Fas signaling pathway (GO:1902045)
Mus musculus, miEAA, GO Annotations indirect mature

microRNAs (19):
mmu-miR-3082-5p, mmu-miR-135a-5p, mmu-miR-17-5p, mmu-miR-27a-3p, mmu-miR-24-3p, mmu-miR-340-5p, mmu-miR-27b-3p, mmu-miR-362-3p, mmu-miR-24-2-5p, mmu-miR-124-3p, mmu-miR-223-3p, mmu-miR-181a-5p, mmu-miR-484, mmu-miR-34c-5p, mmu-miR-23a-3p, mmu-miR-466i-3p, mmu-miR-329-3p, mmu-miR-106b-5p, mmu-miR-23b-3p
